Organism: Homo sapiens
Source: Enrichr library DisGeNET
Set type: genes associated with a disease
Resource: https://www.disgenet.org

Genes (23):
PIEZO2, KAT6B, FGFR2, NOG, OPHN1, ABCC9, NOTCH2, MED12, JAG1, SETD2, XRCC4, SOX18, SLC9A6, AP4E1, NBN, TWIST1, SATB2, ACTB, SOX11, RNU4ATAC, THOC6, GJA1, ACTG1

Gene set: Long nose
